germ cell mitosis variant WBPhenotype:0001215
Caenorhabditis elegans, WormEnrichr library Phenotypes WormBase 2018

Set type: genes associated with a phenotype

Genes (46):
- glp-1 (glp-1/Notch intracellular domain)
- spd-5 (Spindle-defective protein 5)
- mpk-1 (Mitogen-activated protein kinase mpk-1)
- pri-2 (DNA primase large subunit)
- piga-1 (PIGA GPI anchor biosynthesis domain-containing protein)
- rsa-1 (Serine/threonine-protein phosphatase 2A regulatory subunit rsa-1)
- mett-10 (U6 small nuclear RNA (adenine-(43)-N(6))-methyltransferase)
- F40H6.6 (pseudo)
- Y39C12A.2 (pseudo)
- cyk-4 (Rac GTPase-activating protein 1)
- ify-1 (Securin-like protein)
- npp-12 (BIG2 domain-containing protein)
- K07F5.12 (Transmembrane protein 144 homolog)
- bub-1 (Mitotic checkpoint serine/threonine-protein kinase bub-1)
- F59H6.3 (pseudo)
- spd-2 (Spindle-defective protein 2)
- C56A3.10 (pseudo)
- btb-20 (BTB domain-containing protein)
- daf-8 (Smad protein daf-8)
- mfap-1 (Microfibrillar-associated protein 1)
- cye-1 (G1/S-specific cyclin-E)
- lag-1 (Suppressor of hairless protein homolog)
- top-3A (DNA topoisomerase 3)
- kbp-3 (Kinetochore-binding protein 3)
- hasp-2 (non-specific serine/threonine protein kinase)
- T26A8.4 (C3H1-type domain-containing protein)
- Y39B6A.49 (pseudo)
- T07G12.8 (pseudo)
- T07D10.8 (pseudo)
- elpc-2 (Elongator complex protein 2)
- C56A3.9 (pseudo)
- him-10 (Kinetochore protein Nuf2 homolog)
- pold-1 (DNA polymerase delta catalytic subunit)
- knl-3 (Kinetochore NuLl)
- thoc-2 (THO complex subunit 2)
- rfc-1 (Replication factor C subunit 1)
- cdk-2 (Cyclin-dependent kinase 2;cyclin-dependent kinase)
- tim-1 (Protein timeless homolog)
- nsun-1 (26S rRNA (cytosine-C(5))-methyltransferase nsun-1)
- npp-1 (Nucleoporin Nup54 alpha-helical domain-containing protein)
- Y75B12A.1 (pseudo)
- dao-5 (Nucleolar protein dao-5)
- rpa-2 (Replication protein A C-terminal domain-containing protein)
- daf-2 (Insulin-like receptor subunit beta;Protein kinase domain-containing protein;receptor protein-tyrosine kinase)
- ndc-80 (Kinetochore protein ndc-80)
- fncm-1 (FANCM (Fanconi anemia complex component M) homolog)
